axon termination defective
Caenorhabditis elegans, WormBase phenotype annotations

Axons in animals do not end in the same manner as they do in control animals. Some defects described include an overextension of the axon or termination of the axon in the shape of a hook, either large or small.

Identifier: WBPhenotype:0002069
Parent terms: is a axon morphology variant

Genes whose perturbation gives this phenotype (12):
- glo-4 (X-linked retinitis pigmentosa GTPase regulator homolog): (allele) WBPaper00040220
- rae-1 (mRNA export factor rae-1): (allele) WBPaper00040910
- fsn-1 (F-box/SPRY domain-containing protein 1): (allele) WBPaper00040220
- rpm-1 (E3 ubiquitin-protein ligase rpm-1): (allele) WBPaper00004146; (allele) WBPaper00040220
- lrk-1 (Leucine-rich repeat serine/threonine-protein kinase 1): (allele) WBPaper00049878
- ppm-2 (putative protein phosphatase 2C T23F11.1): (allele) WBPaper00045251
- egl-19 (Voltage-dependent L-type calcium channel subunit alpha): (allele) WBPaper00061194
- wdfy-3 (WD repeat and FYVE domain-containing protein 3): (allele) WBPaper00064231
- anc-1 (Calponin-homology (CH) domain-containing protein;KASH domain-containing protein;Nuclear anchorage protein 1): (allele) WBPaper00045474
- glo-1 (Ras-related protein Rab): (allele) WBPaper00040220
- ppm-1.A (Protein phosphatase ppm-1.A): (allele) WBPaper00040220
- mop-25.3 (MO25-like protein 3): (allele) WBPaper00049878
